Organism: Rattus norvegicus
Source: Rat Genome Database, Mammalian Phenotype annotations

Genes whose perturbation gives this phenotype (1):
- F8 (coagulation factor VIII): PMID:27060449

Phenotype: abnormal bone remodeling
aberrant process of the continuous turnover of bone matrix and mineral that involves a balance of resorption and reactive bone formation by osteoclasts and osteoblasts, respectively
Identifier: MP:0002998
Parent terms: is a abnormal skeleton physiology
